Organism: Homo sapiens
Source: miEAA, NPInter precursor

microRNAs (4):
hsa-mir-148a, hsa-mir-6838, hsa-mir-421, hsa-mir-148b

microRNA set: JMJD1C
